Organism: Candida dubliniensis CD36
Source: Gene Ontology annotations
Aspect: molecular function
Evidence codes: IEA electronic annotation

Genes annotated directly (2):
- CD36_08120 (uncharacterized protein): contributes to, IEA
- CD36_81460 (uncharacterized protein): contributes to, IEA

GO term: cytochrome-c oxidase activity
Catalysis of the reaction: 4 Fe(II)-[cytochrome c] + O2 + 8 H+(in) = 4 Fe(III)-[cytochrome c] + 2 H2O + 4 H+(out).
Identifier: GO:0004129
Synonyms: cytochrome c oxidase activity
Parent terms: is a electron transfer activity; is a proton transmembrane transporter activity; is a oxidoreduction-driven active transmembrane transporter activity; is a oxidoreductase activity, acting on a heme group of donors; is a active monoatomic ion transmembrane transporter activity
